Organism: Homo sapiens
Source: Harmonizome dataset KEGG Pathways
Set type: pathway
Association: protein-pathway associations from curated pathways
Measurement: association by literature curation

Genes (29):
CYB5R1 HEXB GNPDA1 GFPT1 CHIA MTMR1 HK2 GNE NANS HK1 GFPT2 PHPT1 LHPP GNPDA2 HK3 MTMR6 AMDHD2 NPL MTMR2 CMAS GNPNAT1 CTBS PGM3 CHIT1 HEXA
UAP1 RENBP CYB5R3 NAGK

Gene set: aminosugars metabolism
